# kidney failure pathway

Organism: Rattus norvegicus
Source: Rat Genome Database Pathway Ontology annotations
Evidence codes: IDA direct assay

Renal failure implies the loss of kidney function. It can be acute and rapidly progressing, or chronic with slow progression. Chronic renal failure may involve a number of kidney diseases and end-stage renal failure is the ultimate consequence.

Genes annotated directly (1):
- Soat2 (sterol O-acyltransferase 2): IDA PMID:12217884

Identifier: PW:0000301
Synonyms: renal failure pathway
Parent terms: is a kidney disease pathway
